Organism: Mus musculus
Source: DIANA-TarBase v9

Targets supported by HITS-CLIP (5):
- Ckap5 (cytoskeleton associated protein 5)
- Yeats2 (YEATS domain containing 2)
- Fosl2 (fos-like antigen 2)
- Fam219b (family with sequence similarity 219, member B)
- Endou (endonuclease, polyU-specific)

microRNA: mmu-miR-3086-5p
